Relations of Homo sapiens ADORA2A in curated interaction databases, through Pathway Commons

ADORA2A interacts with ACTN1 (HPRD) [PMID 12837758]; ACTN2 (HPRD) [PMID 12837758]; ACTN3 (HPRD) [PMID 12837758]; ACTN4 (HPRD) [PMID 12837758]; ADA (BioGRID/HPRD) [PMID 11125033]; ADORA1 (IntAct) [PMID 16481441]; ADORA2B (IntAct) [PMID 29568380]; BET1 (IntAct/BioGRID) [PMID 32296183]; CALM2 (IntAct) [PMID 19632986]; CD4 (BioGRID) [PMID 17356572]; CHN1 (IntAct/BioGRID) [PMID 28298427]; CNR1 (IntAct/BioGRID) [PMID 17356572, 23296780, 28102227]; CYTH2 (IntAct/BioGRID/HPRD) [PMID 16027149]; DRD2 (IntAct/BioGRID/HPRD) [PMID 12804599, 19632986, 23296780, 29568380, 34361094]; DRD3 (IntAct) [PMID 34361094]; GPR37 (IntAct/BioGRID) [PMID 28298427]; GRM5 (BioGRID) [PMID 12189203]; HNRNPH3 (IntAct/BioGRID) [PMID 28298427]; HRH3 (BioGRID) [PMID 29217157]; NAMPT (IntAct/BioGRID) [PMID 18486613]; NECAB2 (IntAct/BioGRID) [PMID 17689978, 19694902]; PDHB (IntAct/BioGRID) [PMID 28298427]; POMZP3 (IntAct/BioGRID) [PMID 28298427]; PPM1J (IntAct/BioGRID) [PMID 28298427]; RHBDD2 (IntAct/BioGRID) [PMID 28298427].
ADORA2A interacts with SLC25A39 (IntAct/BioGRID) [PMID 28298427]; SLC4A1AP (IntAct/BioGRID) [PMID 28298427]; SPNS1 (IntAct/BioGRID) [PMID 28298427]; SYNGR1 (IntAct/BioGRID) [PMID 32296183]; USP4 (IntAct) [PMID 16339847]; WLS (IntAct) [PMID 28734904, 31286866].